oxidoreductase activity, acting on other nitrogenous compounds as donors
Gallus gallus, Gene Ontology annotations

Catalysis of an oxidation-reduction (redox) reaction in which a nitrogenous group, excluding NH and NH2 groups, acts as a hydrogen or electron donor and reduces a hydrogen or electron acceptor.

Identifier: GO:0016661
Parent terms: is a oxidoreductase activity
Child terms with annotated genes: nitrate reductase activity (2); oxidoreductase activity, acting on other nitrogenous compounds as donors, cytochrome as acceptor (1); oxidoreductase activity, acting on other nitrogenous compounds as donors, oxygen as acceptor (1); oxidoreductase activity, acting on other nitrogenous compounds as donors, with NAD or NADP as acceptor (2); nitrite reductase activity (4)
Aspect: molecular function
Evidence codes: IEA electronic annotation

Genes annotated directly (2):
- MTARC1 (mitochondrial amidoxime reducing component 1): enables, IEA
- NQO2 (NAD(P)H quinone dehydrogenase 2): enables, IEA

Further genes annotated to more specific terms (7):
GMPR2, MB, CBS, ALDH2, SUOX, LOC101747367, GPHN
